Organism: Homo sapiens
Source: Enrichr library Jensen COMPARTMENTS
Set type: proteins located in a subcellular compartment
Resource: http://compartments.jensenlab.org/

Genes (13):
SIN3A, BRMS1, PHF12, HDAC2, SAP130, HDAC1, MORF4L1, SUDS3, BRMS1L, SIN3B, SINHCAF, ING2, RBBP4

Gene list: Sin3-type complex
